tRNA cytidine N4-acetyltransferase activity
Schizosaccharomyces pombe, Gene Ontology annotations

Catalysis of the reaction: a cytidine in tRNA + acetyl-CoA + ATP + H2O = ADP + an N4-acetylcytidine in tRNA + CoA + H+ + phosphate.

Identifier: GO:0051392
Synonyms: tRNA N4-acetyltransferase activity
Parent terms: is a N-acetyltransferase activity; is a catalytic activity, acting on a tRNA
Aspect: molecular function
Evidence codes: IBA biological aspect of ancestor; IEA electronic annotation

Genes annotated directly (1):
- nat10 (rRNA/tRNA cytidine N-acetyltransferase): enables, IBA; IEA
